Relations of Homo sapiens TRANK1 in curated interaction databases, through Pathway Commons

TRANK1 interacts with CBX2 (IntAct/BioGRID) [PMID 21282530]; CBX4 (BioGRID) [PMID 21282530]; DISC1 (IntAct) [PMID 31413325]; KIF14 (BioGRID) [PMID 31586073]; PRKN (BioGRID) [PMID 35256949].